# abnormal determination of left/right symmetry

Organism: Xenopus tropicalis
Source: Xenbase phenotype annotations

Abnormal determination of left/right symmetry.

Genes whose perturbation gives this phenotype (1):
- nek2l (NIMA-related kinase 2 like): morpholino injection PMID:26493400; mRNA injection PMID:26493400

Identifier: XPO:0131722
